Organism: Mus musculus
Source: Mouse Genome Informatics, Mammalian Phenotype annotations of single-gene genotypes

Genes whose perturbation gives this phenotype (17):
- Fancd2 (Fanconi anemia, complementation group D2): Fancd2<em1Tzh>/Fancd2<em1Tzh> PMID:31078270
- Fign (fidgetin): Fign<fi>/Fign<fi> PMID:1001817
- Prph2 (peripherin 2): Prph2<Rd2>/Prph2<Rd2> PMID:7440795
- Mta1 (metastasis associated 1): Mta1<tm1Raku>/Mta1<tm1Raku> PMID:17666527
- Vsx2 (visual system homeobox 2): Vsx2<tm1.1Itl>/Vsx2<tm1.1Itl> PMID:23028343; Vsx2<tm1.1Eml>/Vsx2<tm1.1Eml> PMID:23028343; Vsx2<or-J>/Vsx2<or-J> PMID:23028343
- Map3k1 (mitogen-activated protein kinase kinase kinase 1): Map3k1<tm1Yxia>/Map3k1<tm1Yxia> PMID:21862560
- Fanci (Fanconi anemia, complementation group I): Fanci<tm1.1Itl>/Fanci<tm1.1Itl> PMID:31219578
- Rorb (RAR-related orphan receptor beta): Rorb<tm1.1Df>/Rorb<tm1.1Df> PMID:23652001
- Ntrk2 (neurotrophic tyrosine kinase, receptor, type 2): Ntrk2<tm1Rohr>/Ntrk2<tm1Rohr> PMID:10516311
- Lamb2 (laminin, beta 2): Lamb2<tm1Jrs>/Lamb2<tm1Jrs> PMID:17711601
- Fzd4 (frizzled class receptor 4): Fzd4<tm1Nat>/Fzd4<tm1Nat> PMID:33497368
- Pax6 (paired box 6): Pax6<tm2(Pax6_i5a,Pax2)Xzh>/Pax6<tm2(Pax6_i5a,Pax2)Xzh> PMID:23515312; Pax6<tm2.1(Pax6_i5a,Pax2)Xzh>/Pax6<tm2.1(Pax6_i5a,Pax2)Xzh> PMID:23515312
- Cdk5rap2 (CDK5 regulatory subunit associated protein 2): Cdk5rap2<em1Mama>/Cdk5rap2<em1Mama> PMID:34237032
- Eml1 (echinoderm microtubule associated protein like 1): Eml1<tvrm360>/Eml1<tvrm360> PMID:32221352
- Lrp5 (low density lipoprotein receptor-related protein 5): Lrp5<tm1Dgen>/Lrp5<tm1Dgen> PMID:33497368; Lrp5<em1Xjz>/Lrp5<em1Xjz> PMID:33497368
- Mp (micropinna microphthalmia): Mp/Mp PMID:24348270
- Mitf (melanogenesis associated transcription factor): Mitf<mi-di>/Mitf<mi-di> PMID:4092923

Further genes annotated to more specific terms (10):
- Crx (cone-rod homeobox)
- E2f1 (E2F transcription factor 1)
- Irs2 (insulin receptor substrate 2)
- Mab21l2 (mab-21-like 2)
- Myd88 (myeloid differentiation primary response gene 88)
- Rpl24 (ribosomal protein L24)
- Ticam1 (TIR domain containing adaptor molecule 1)
- Tlr4 (toll-like receptor 4)
- Trp53bp2 (transformation related protein 53 binding protein 2)
- Yap1 (yes-associated protein 1)

Phenotype: abnormal retina development
anomaly in any of the steps during embryogenesis that produce the nerve layer lining in the back of the eye which senses light, and creates impulses that travel through the optic nerve to the brain
Identifier: MP:0009772
Synonyms: abnormal retinal development
Parent terms: is a abnormal eye development; is a abnormal retina morphology
Child terms with annotated genes: abnormal retina progenitor cell morphology (13)
